thymus development (GO:0048538)
Homo sapiens, miEAA, GO Annotations indirect mature

microRNAs (228):
hsa-let-7b-5p, hsa-let-7c-5p, hsa-let-7d-5p, hsa-let-7f-5p, hsa-let-7g-5p, hsa-miR-1-3p, hsa-miR-101-3p, hsa-miR-1180-3p, hsa-miR-1249-5p, hsa-miR-125a-5p, hsa-miR-125b-5p, hsa-miR-128-3p, hsa-miR-1283, hsa-miR-129-5p, hsa-miR-1292-3p, hsa-miR-1305, hsa-miR-130a-3p, hsa-miR-1343-3p, hsa-miR-1343-5p, hsa-miR-135b-5p, hsa-miR-139-3p, hsa-miR-140-5p, hsa-miR-142-3p, hsa-miR-146a-3p, hsa-miR-146a-5p,
hsa-miR-1470, hsa-miR-1471, hsa-miR-147a, hsa-miR-155-5p, hsa-miR-15b-5p, hsa-miR-181a-5p, hsa-miR-181c-5p, hsa-miR-185-5p, hsa-miR-186-3p, hsa-miR-1913, hsa-miR-1915-5p, hsa-miR-192-3p, hsa-miR-193b-3p, hsa-miR-197-3p, hsa-miR-1976, hsa-miR-199a-5p, hsa-miR-199b-5p, hsa-miR-202-5p, hsa-miR-203a-3p, hsa-miR-204-3p, hsa-miR-204-5p, hsa-miR-206, hsa-miR-20a-3p, hsa-miR-20a-5p, hsa-miR-2114-3p,
hsa-miR-2115-5p, hsa-miR-2117, hsa-miR-216a-3p, hsa-miR-216b-5p, hsa-miR-222-3p, hsa-miR-223-5p, hsa-miR-23a-3p, hsa-miR-25-3p, hsa-miR-26b-5p, hsa-miR-27a-3p, hsa-miR-27b-3p, hsa-miR-296-3p, hsa-miR-297, hsa-miR-301a-5p, hsa-miR-301b-5p, hsa-miR-30b-5p, hsa-miR-3153, hsa-miR-3156-3p, hsa-miR-3156-5p, hsa-miR-3175, hsa-miR-3183, hsa-miR-3191-5p, hsa-miR-324-3p, hsa-miR-326, hsa-miR-330-5p,
hsa-miR-335-3p, hsa-miR-335-5p, hsa-miR-33a-5p, hsa-miR-33b-5p, hsa-miR-342-3p, hsa-miR-345-3p, hsa-miR-3529-5p, hsa-miR-3606-3p, hsa-miR-3613-3p, hsa-miR-362-5p, hsa-miR-3667-3p, hsa-miR-3671, hsa-miR-3681-3p, hsa-miR-376c-3p, hsa-miR-377-3p, hsa-miR-378a-3p, hsa-miR-379-5p, hsa-miR-381-5p, hsa-miR-3909, hsa-miR-3921, hsa-miR-3927-3p, hsa-miR-3940-5p, hsa-miR-3977, hsa-miR-410-3p, hsa-miR-422a,
hsa-miR-4273, hsa-miR-4279, hsa-miR-4301, hsa-miR-4313, hsa-miR-4319, hsa-miR-4421, hsa-miR-4443, hsa-miR-4446-5p, hsa-miR-4468, hsa-miR-4480, hsa-miR-4482-3p, hsa-miR-4507, hsa-miR-4643, hsa-miR-4646-5p, hsa-miR-4653-5p, hsa-miR-466, hsa-miR-4667-3p, hsa-miR-4668-3p, hsa-miR-4668-5p, hsa-miR-4677-5p, hsa-miR-4695-3p, hsa-miR-4705, hsa-miR-4716-3p, hsa-miR-4723-3p, hsa-miR-4723-5p,
hsa-miR-4728-3p, hsa-miR-4732-3p, hsa-miR-4755-5p, hsa-miR-4762-5p, hsa-miR-4766-5p, hsa-miR-4781-3p, hsa-miR-4789-3p, hsa-miR-4790-3p, hsa-miR-483-5p, hsa-miR-484, hsa-miR-490-3p, hsa-miR-5006-3p, hsa-miR-500b-5p, hsa-miR-501-5p, hsa-miR-502-5p, hsa-miR-505-5p, hsa-miR-511-5p, hsa-miR-513a-3p, hsa-miR-513c-3p, hsa-miR-514a-3p, hsa-miR-514b-3p, hsa-miR-516a-3p, hsa-miR-516b-3p, hsa-miR-518c-5p, hsa-miR-524-5p,
hsa-miR-548az-5p, hsa-miR-548c-3p, hsa-miR-548t-5p, hsa-miR-567, hsa-miR-5698, hsa-miR-5699-3p, hsa-miR-580-5p, hsa-miR-595, hsa-miR-603, hsa-miR-605-5p, hsa-miR-607, hsa-miR-6081, hsa-miR-623, hsa-miR-628-5p, hsa-miR-629-5p, hsa-miR-6515-5p, hsa-miR-670-5p, hsa-miR-6728-3p, hsa-miR-6733-5p, hsa-miR-6734-3p, hsa-miR-6739-3p, hsa-miR-6739-5p, hsa-miR-6740-3p, hsa-miR-6740-5p, hsa-miR-6742-3p,
hsa-miR-6748-3p, hsa-miR-6764-3p, hsa-miR-6769b-3p, hsa-miR-6777-5p, hsa-miR-6783-3p, hsa-miR-6794-5p, hsa-miR-6795-3p, hsa-miR-6797-5p, hsa-miR-6817-3p, hsa-miR-6818-5p, hsa-miR-6819-3p, hsa-miR-6823-3p, hsa-miR-6824-3p, hsa-miR-6826-3p, hsa-miR-6826-5p, hsa-miR-6830-3p, hsa-miR-6831-5p, hsa-miR-6832-3p, hsa-miR-6839-3p, hsa-miR-6841-3p, hsa-miR-6845-3p, hsa-miR-6852-3p, hsa-miR-6852-5p, hsa-miR-6867-5p, hsa-miR-6870-5p,
hsa-miR-6873-3p, hsa-miR-6877-3p, hsa-miR-6882-3p, hsa-miR-6887-3p, hsa-miR-6888-3p, hsa-miR-6889-5p, hsa-miR-7-5p, hsa-miR-7108-3p, hsa-miR-7110-3p, hsa-miR-7111-3p, hsa-miR-7111-5p, hsa-miR-7152-5p, hsa-miR-7156-5p, hsa-miR-7159-3p, hsa-miR-7162-5p, hsa-miR-744-5p, hsa-miR-765, hsa-miR-7705, hsa-miR-7850-5p, hsa-miR-8063, hsa-miR-8083, hsa-miR-8485, hsa-miR-9-3p, hsa-miR-9-5p, hsa-miR-92a-3p,
hsa-miR-939-3p, hsa-miR-939-5p, hsa-miR-98-5p
